# MP_ABNORMAL_VAGINA_MORPHOLOGY

Organism: Mus musculus
Source: MSigDB 2026.2.Mm, Mammalian Phenotype Ontology

any structural anomaly of the part of the genital canal in the female that extends between the cervix of the uterus and the vestibule; it is an organ of copulation that receives the penis during sexual intercourse

Members (48):
- Apc (APC, WNT signaling pathway regulator)
- Ar (androgen receptor)
- Bbs4 (Bardet-Biedl syndrome 4)
- Bmf (BCL2 modifying factor)
- Cdkn1c (cyclin dependent kinase inhibitor 1C)
- Cga (glycoprotein hormones, alpha subunit)
- Dact1 (dishevelled-binding antagonist of beta-catenin 1)
- Ddr2 (discoidin domain receptor family, member 2)
- Dhx58 (DExH-box helicase 58)
- Dlg1 (discs large MAGUK scaffold protein 1)
- Emx2 (empty spiracles homeobox 2)
- Epha1 (Eph receptor A1)
- Esr1 (estrogen receptor 1 (alpha))
- Fas (Fas cell surface death receptor)
- Fshr (follicle stimulating hormone receptor)
- Gata5 (GATA binding protein 5)
- Gnrh1 (gonadotropin releasing hormone 1)
- Gnrhr (gonadotropin releasing hormone receptor)
- Gpc3 (glypican 3)
- Hoxa13 (homeobox A13)
- Igf2r (insulin-like growth factor 2 receptor)
- Kiss1r (KISS1 receptor)
- Kit (Kit proto-oncogene receptor tyrosine kinase)
- Kitl (kit ligand)
- Krt14 (keratin 14)
- Lbr (lamin B receptor)
- Lep (leptin)
- Lepr (leptin receptor)
- Lhcgr (luteinizing hormone/choriogonadotropin receptor)
- Lhfpl2 (lipoma HMGIC fusion partner-like 2)
- Lhx9 (LIM homeobox protein 9)
- Lrp2 (low density lipoprotein receptor-related protein 2)
- Lztfl1 (leucine zipper transcription factor-like 1)
- Mertk (MER proto-oncogene tyrosine kinase)
- Ncoa3 (nuclear receptor coactivator 3)
- Nr2c2 (nuclear receptor subfamily 2, group C, member 2)
- Ovol1 (ovo like zinc finger 1)
- Pax2 (paired box 2)
- Pax8 (paired box 8)
- Plg (plasminogen)
- Prokr2 (prokineticin receptor 2)
- Rab25 (RAB25, member RAS oncogene family)
- Sall4 (spalt like transcription factor 4)
- Tbx3 (T-box 3)
- Tnf (tumor necrosis factor)
- Trp63 (transformation related protein 63)
- Vangl2 (VANGL planar cell polarity 2)
- Wnt9b (WNT family member 9B)

Exact source: MP:0001139
